Atractaspis engaddensis: curated Gene Ontology annotations
Source: UniProt-GOA
Evidence codes: EXP inferred from experiment

extracellular region (cellular component, GO:0005576)
- P13208 (Sarafotoxin): located in, EXP PMID:2845579; located in, EXP PMID:3176048
